Organism: Homo sapiens
Source: Human Phenotype Ontology gene annotations

Genes with this phenotype in their diseases (7):
- BSND (barttin CLCNK type accessory subunit beta): Bartter syndrome type 4 (ORPHA:89938, frequent); Bartter disease type 4A (OMIM:602522)
- CLCNKA (chloride voltage-gated channel Ka): Bartter syndrome type 4 (ORPHA:89938, frequent); Bartter disease type 4B (OMIM:613090)
- CLCNKB (chloride voltage-gated channel Kb): Bartter syndrome type 4 (ORPHA:89938, frequent); Bartter disease type 4B (OMIM:613090)
- KCNJ1 (potassium inwardly rectifying channel subfamily J member 1): Bartter disease type 2 (OMIM:241200)
- MAGED2 (MAGE family member D2): Bartter disease type 5 (OMIM:300971)
- SLC12A1 (solute carrier family 12 member 1): Bartter disease type 1 (OMIM:601678)
- SLC26A3 (solute carrier family 26 member 3): congenital secretory chloride diarrhea 1 (OMIM:214700)

Phenotype: Hypochloremia
The concentration of chloride in the blood circulation is below the lower limit of normal.
Identifier: HP:0003113
Synonyms: Decreased chloride concentration; Decreased chloride level; Decreased chloride level in blood; Low blood chloride levels; Reduced chloride concentration; Reduced chloride level
Parent terms: is a Abnormal circulating chloride concentration
